# long-term memory (GO:0007616)

Organism: Caenorhabditis elegans
Source: WormEnrichr library GO Biological Process AutoRIF Predicted zscore
Set type: genes predicted for the term from their co-expression with genes already linked to it

Genes (200):
aka-1 ama-1 apc-17 arid-1 attf-3 B0511.12 bltp-2 bris-1 C01F1.6 C09D4.4 C10G11.6 C32D5.10 C50E3.5 ced-5 chc-1 cip-2A cmtr-1 cnk-1 cpb-3 cpna-3 crml-1 cyld-1 D1044.6 dab-1 daf-1
daf-18 daf-2 daf-4 dagl-2 dcap-2 depd-5 dgk-4 dhhc-8 dip-2 dnj-5 dock-11 dpy-28 ehbp-1 F23D12.2 F31F6.2 F41H10.3 F45F2.10 F55A12.5 F56C9.10 fnip-2 fzr-1 gei-17 gla-3 gld-4 gldi-3
glp-1 gls-1 gon-14 grk-1 hmp-2 hpo-11 hrpu-1 ikke-1 ing-3 inpp-4B ints-2 jmjd-2 K09E3.7 K10C3.4 kin-18 kin-4 lag-1 larp-5 lat-1 let-711 let-765 let-92 lin-36 lin-41 lin-45
lmd-3 lst-6 M01B12.4 M03C11.3 M106.2 maco-1 mask-1 mbk-2 meg-1 meg-2 mes-1 mex-1 mex-5 mex-6 mig-38 mip-2 mnk-1 mrck-1 mrp-4 mrp-7 mtm-10 mtm-3 mtm-6 nhl-2 nhr-20
nhr-66 nhr-71 npp-12 npp-14 npp-3 npp-7 npp-9 nte-1 num-1 oma-2 pad-1 par-1 par-3 patr-1 pde-2 pdzd-8 pgap-1 phkb-1 picc-1 pifk-1A pis-1 plx-1 pmr-1 pqn-20 pqn-87
psme-4 ptc-1 ptr-2 puf-5 puf-6 puf-7 pup-2 R04E5.8 R05H10.3 rabx-5 rbc-2 ric-7 rict-1 rskn-1 sax-2 sax-7 scpr-1 sel-5 set-16 sinh-1 skn-1 slfl-5 smk-1 sms-1 snf-6
snrp-200 spn-4 sqv-5 srgp-1 ssl-1 sumv-1 sup-17 sur-2 T04C9.1 T11G6.5 T24B8.7 T28B11.1 tbc-13 tbc-2 tbc-20 tbx-36 tftc-1 tlk-1 tmem-131 tol-1 trcs-2 trpp-9 tsct-2 uba-1 ufd-3
unc-26 unc-40 unc-71 usip-1 usp28 vab-1 vps-50 W09G3.6 wdr-20 wnk-1 xpo-1 Y41D4B.4 Y48G1C.8 Y50D7A.1 Y50D7A.8 Y56A3A.16 Y79H2A.3 zer-1 zfp-1 zif-1 ZK524.4 ZK688.5 znf-236 ztf-7 zyg-11
